Organism: Mus musculus
Source: miEAA, GO Annotations indirect mature

microRNAs (4):
- mmu-miR-139-5p
- mmu-miR-3082-5p
- mmu-miR-3091-5p
- mmu-miR-665-3p

microRNA set: immunoglobulin production in mucosal tissue (GO:0002426)
